Set: small
Species: Homo sapiens
Database: Harmonizome dataset GeneRIF Biological Term Annotations
Set type: biological term
Association: gene-biological term associations from literature-supported statements describing functions of genes
Measurement: association by literature curation

Genes (1486):
MCOLN1, SELENOW, KLF13, CYP3A4, SIRT1, GHR, DRD4, TGFB3, BCL2, RAB2A, CDC42, RHOC, EEF1A2, TGFBI, PLXNB1, DPYSL3, DEFB4A, CES1, VEGFC, DND1, COG4, ADGRE5, SMS, PLA2G5, GH1,
GIT1, CDKN1B, ABCG1, GCRG224, MTNR1A, MAGEA1, CMA1, ABCG2, PDCD1LG2, ABCC2, CD9, TRPM8, MAGEC1, KCNJ11, BIRC5, PAH, PRL, TUBGCP2, NR2C2AP, RGS4, IRF8, BECN1, TWIST1, NCR3, STAT1,
TBC1D5, PDZK1, DEFB104A, PRNP, MTRNR2L2, NAPRT, KIF5B, MUSK, PRKACA, CSTF2, CRYBB1, CDKN2A, PLA2G4A, RB1, LGALS1, PRKCD, NRBP1, MPO, PLAUR, L1CAM, PRKCQ, RALB, HMOX2, COL6A2, KIR3DL1,
METTL17, SESN2, TET2, MYOCD, MRTFA, VASP, PIKFYVE, IL3RA, XRCC1, DHX9, MALAT1, PKN1, HYAL3, AKR1C3, MIR195, CFH, CCND2, TXN, VIPR1, RAD51D, FXN, CFL2, RFC1, POLD2, LHCGR,
UGT1A6, TTN, PRF1, FLG, F2, RPS3, KCNA3, HYAL2, KIR2DL4, MAP2, ATOH1, APOBEC1, BBS7, ZBTB35, CHEK1, FLT4, MIEN1, SAE1, SLC1A1, CD37, NCEH1, PRPH, TACR2, FASLG, CXCR2,
TGM2, VIM, ATF2, CYP11B1, SLC16A1, GPR35, RGS19, AHR, LPA, BSG, SMN1, ARFGAP1, PAGE4, MUC2, LEF1, SLC6A2, RILP, GIP, OBP2A, TBX3, NR2C2, MTRNR2L9, CXCL12, IRGM, SLCO5A1,
ARHGEF2, RAB11FIP1, F8, APPL1, IGF1R, TLR4, KLF4, RCC2, TGFB1, CDK9, IGFBP3, NCOR1, OLR1, S100A6, HNRNPA1, CRYGS, ACE, PRPF40A, MIR181A1, MMP10, TACR3, EPHB2, MMP1, TOPORS, NKIRAS2,
RPL39, PRKN, ELAVL4, RAG1, CCR7, IGFL1, BCAR1, CREBBP, THRB, FERMT2, APBA1, BMI1, APOA2, SMAD7, PINK1, SEMA4D, UBQLN4, RRM2, CCK, PMS2, BMP7, DGAT1, ARL2BP, EGFR, HJV,
ADRB1, MTRNR2L4, MELTF, EPHB4, MRC1, P2RY1, KCNA1, MYD88, NOX1, LILRB1, PIAS4, VPS29, TRB, B4GALNT1, SOX1, ACVR2A, CTLA4, FOXO3, CCNA2, POR, NUCLEOLIN, CXCL8, MYC, PNMA2, DRD2,
YWHAG, PLIN3, MID1, MTMR3, REST, NFKB1, HDAC2, USH2A, NUDT6, KDR, PDPN, GLRA1, ATXN3, PEBP1, APOBEC3G, HMBS, DAPK1, TARDBP, CRH, XRN2, FTO, FOXO1, MAP2K2, BRAF, NUDT1,
TNFRSF1A, CUL5, GREM1, ZEB1, HGS, MAPK14, AQP1, CA2, DKC1, APOC2, CP, TNFRSF9, NF2, VSX1, PRPF31, GNA13, CTCF, SLC6A3, IGF2BP3, HRAS, ABCA7, VASH2, CD82, VCP, SLC2A4,
HSPB6, FADS2, CEBPD, DDX20, PREX2, NAPSA, MC3R, PRKCE, NME1, KMT2A, ITGA6, FBXL14, EEA1, TNFRSF17, RICTOR, CFTR, RALA, CARD14, BCL6, EFNB2, RHOB, SPX, ELN, DDR2, MUC16,
F10, NAT2, HBB, SMAD3, PDCD1, FGFR4, CNTF, BCL2L2, SPINT2, PIGA, SNCA, PI3, PFKFB3, PPID, HSPB2, SLCO4A1, HSP90AA1, GNA15, FGFR1, OR51E1, DISC1, MTRNR2L3, MAPK8, MIR223, NR5A2,
BAIAP2, F5, EPB41L3, GRM1, PSEN1, HECTD1, NKX2-2, SNRPA1, DAB2IP, FOLR1, LOXL1, WRAP53, COL4A1, CFHR3, NRGN, CA9, GNAT2, GEMIN2, HLA-DRB1, RPS19, MLH1, MIR92A2, CEACAM5, HBA2, RRM2B,
RHOU, GUCA1A, MAPK8IP1, CDC7, TP73, AXL, P2RY12, MBD1, ITGA5, PER1, RAP1A, PDGFRA, SPARC, DOCK10, BRCA1, MCL1, SLC29A4, GARS1, BCL2L1, FOXM1, CD14, AZU1, AKT1, SELP, CFL1,
RACK1, NSDHL, TOP2A, TACC3, FGB, HSF4, RPS6KB1, MTRNR2L7, TRPV1, PLK1, KMT2C, UBE2I, RAX, CD274, NOX4, ARHGAP15, EEF2, NHP2, DMPK, TMEFF2, CCR8, VIP, APOE, CD81, TERF1,
ITGB2, GSTT1, TMPRSS2, TTC8, MYH9, ZBTB16, BMP4, S100A8, EHMT1, PTPN6, ELK1, RANBP2, KCNJ2, SOX9, SNAP91, NBN, AURKA, PTCH1, PCSK1, RNF34, MGAT2, ASCL1, PRKG2, PGF, IGHE,
TDP1, TERF2, CCN3, IRS1, NFE2L2, MYH11, PDC, KRIT1, EFNB1, GSTA1, MCOLN2, ZIC2, RNF11, FRZB, GFER, ACAT2, TYRO3, MAOB, MADCAM1, NES, P2RX7, MYO6, CYP2D6, MRPS16, MAD2L2,
ZCRB1, FUT6, AIMP2, BBS4, RASSF5, PRKDC, POU3F2, GRK2, SMN2, KRT19, TSHR, PHAX, WFS1, SGSM2, CDKL5, DDX46, ARC, NEK2, MAGEA4, CFLAR, DEFA5, JAK1, RN7SK, CCN2, CREB3L4,
MIR143, CCL13, M6PR, KRT7, PXN, MMP2, SART3, MEF2C, ABCE1, BCR, CCL7, AMACR, HTT, SRI, VTN, CXADR, ADGRA2, CYP1A1, SMO, IDH2, NOTCH2, FAP, CA1, FNTB, PPARG,
PAX3, CYBA, S100A4, IDH1, VPS52, SRC, PRPF8, HMGB2, EXO1, CYP2A6, ALDH2, SLC4A11, COIL, THBD, SCN5A, HSPA9, PLP1, PEX5, RAB31, MYBPC3, TLE5, CASP2, KLF5, FBXW11, ERCC2,
RALBP1, NKX2-6, RAB26, HOXB13, PDE6C, MYH10, ORAI3, MUTYH, PRKAA1, TYMS, CYP19A1, POLE, APP, INHBB, CDH1, GPR15, BHLHA9, EIF4EBP1, CLEC12A, PDYN, VRK1, PEX14, ATF4, DUSP23, ECHS1,
HPSE, HSPB1, AIFM1, GSTP1, TRIM28, NOP58, ITGA4, DMP1, HYAL1, PTTG1, SLC25A23, FBLN5, MTRNR2L8, OXT, AICDA, ARHGEF9, CLDN1, MICA, GPN3, GAPDH, RHOG, ABCB4, SOD1, INPPL1, ARSA,
UGT1A10, ITGB7, CTAG1A, PLA2G2A, CTSK, FHIT, ARF6, TINF2, ALB, GPR17, SCARB1, ABR, S100A7, HMGN2, EPAS1, RAC2, GAA, GPR148, TP53, SUMO1, CGA, RET, MAFG, ETV6, IGFBP2,
MED19, KIT, CCNE1, IRF3, GADD45A, GZMB, COTL1, CSF2, ALK, BBC3, EP300, BCAT1, HNF1B, DUSP15, VAV1, DNM1, ARID1A, AFP, ACOT13, FHL2, GPN1, PTH, CBL, CNGB3, AMPH,
ERCC6, ESM1, RAB3B, IL6, NR3C1, TAL1, XIAP, SLC28A3, BMP2, RASSF1, CYP2J2, PDGFRB, IKBKG, RAP2C, AGTRAP, HES1, NPM1, TERF2IP, HSD11B1, CARD8, ITGA9, GADD45G, YWHAQ, ITGB1, FOXE3,
MDK, SOX2, GJC3, EDNRB, F11R, COMT, HNRNPC, C3, NCOA1, HPRT1, HAMP, ICAM1, TLR10, TDG, MSH3, GPD1L, PCOLCE, AGTR1, RAB5A, CHRM1, DUX4L1, SP1, HMOX1, C4B, HSP90AB1,
TIA1, E2F1, NCOA2, EPHA2, ARL8B, CD4, BNIP3, MDM2, GLC1C, PON2, SCGB2A2, LCP2, DLG5, PUM2, RIPOR2, A2M, TSPYL2, GPC3, DYNC1H1, PIK3C2B, KDM5B, ETV1, MAD2L1, MIR214, SMARCA4,
HSPB8, MAST4, ENG, SLC7A11, IL10, KCTD6, RACGAP1, IL31RA, PROC, CRYAB, KRT20, MARCO, MTRNR2L6, EZR, CD44, LGALS3, PLCD1, TMPO, PTRH2, GH2, NF1, CDK2, YWHAE, BLZF1, GSTA2,
RELA, CREB1, APOB, MAML2, WDR5, ANK1, ONECUT1, LIPG, MAGEA11, APOA1, RAB7A, SYNCRIP, NPPB, MUC4, VAMP7, F3, IL1B, IL1RN, CD177, GRP, ABL1, ARNT, TNK2, ST3GAL4, CR1,
DDX10, HNF1A, TPT1, ATXN1, IKZF1, ENPP7, FOXG1, AIP, ABCB11, TIRAP, TRPV6, SKP2, PHKA2, SUMO3, ADRA2B, PRKCA, JUN, DTYMK, ARG2, NPSR1, SELE, IGF1, PDIA2, CRYGD, NKX2-1,
MOV10, IQSEC2, RUNX1T1, NRBF2, PYY, PCBP1, LASP1, TRAF6, GATA3, PITX1, NGFR, FLOT1, CD1D, NEUROG1, KRT5, SERPINE1, ADGRF3, PER3, GSTM1, ITGA1, UBTF, APOM, OXTR, VPS26A, SHC1,
ATP1A2, KIAA1549, RAPGEF2, CTNNB1, TNFRSF13B, DUSP3, CHRM3, HFE, F7, PCNA, ELAVL2, F2RL1, TNFRSF8, MCF2L, TACC1, MXI1, DBH, SGSM3, RPL11, PRKCZ, VPS53, AQP4, DCN, MTHFR, THBS1,
CALR, OGDH, TMPRSS11E, CLDN5, TGFBR1, IL15, ESR1, MFN2, ESR2, UTP6, GJA5, E2F3, VHL, MKI67, STOM, AMBP, PNP, TYK2, APOC3, MME, MIR126, INS, RHOA, SCGB1A1, RAD17,
MAPK12, JAK3, MCM2, PPP4C, WNT1, LCN2, CLU, SPRR2A, AKAP13, CLDN2, PRSS3, CCR5, SLC3A1, NLRP12, ITCH, GJA1, EPM2A, DNAJC27, FUS, RAB3D, MBL2, CXCR4, ABCA4, MST1R, ENO2,
PPARA, MET, SLC36A1, TULP1, PRKACB, HLA-B, SLC6A4, TLR2, UQCC3, DIAPH1, PTS, TGFB1I1, GEMIN5, BCO1, UBA2, CD24, CRISP3, RETN, TERT, TNFRSF11B, OGG1, SERPING1, UBE2C, CYP11B2, C4BPA,
BAP1, BRF1, HPS3, NFATC2, FOXO4, IL6R, PTGDR, KCNJ5, CHGA, SCT, CXCR1, CKAP4, AREG, ARL6, RPS10, FMR1, IMPDH2, CLOCK, MARCHF2, HRH1, DCTPP1, KLC1, RAF1, CDKN1A, DHX36,
MIR497, DLG1, OPRK1, GYG1, AQP10, GNA12, ABCB1, LRRC4, CSF3, PINX1, HLA-DRA, ACHE, GRPR, WAS, TFPI, ARL2, SND1, SERTAD1, KIF16B, HNRNPA2B1, CYP7A1, TIMM9, BPIFA1, CLCN3, RUNX1,
COX5B, TNF, STAT6, TFF3, APEX1, PPARGC1A, ITGAV, TNFRSF10B, MUC3A, SNORA80E, ITGB3, ATP8B1, NR0B2, HSD17B10, GHRL, PPM1D, ST8SIA1, RPE, CDK5, SGSH, FABP2, DGCR8, CRX, NAMPT, PRPF3,
BHLHA15, FLT1, RAB3A, CALM1, MAF, SNAI1, EGR1, PRPF6, PARP1, IGFBP5, EPHA5, PMAIP1, CNGA3, MECOM, ACSL5, ATR, TP63, SUZ12, STAT3, RHOQ, MSH2, CD34, DNMT1, MAPK3, CD28,
MIR27A, VPS54, GORASP2, IL11, MICB, DAD1, SLC15A1, TRPM1, VDR, CD59, ITGB4, F9, MTRNR2L10, RECQL4, HNRNPK, CYP24A1, ABCA1, UGT2A1, INTS13, ERCC4, TBXT, DNM2, HTR2A, MIR137, APOF,
NOL7, ANXA7, ETS1, PFN1, RAB22A, MAPK1, PYCARD, YAP1, DGUOK, MT-ND5, KL, PROM1, KPNA3, GAD1, PIK3R1, RPS6KA1, CYP21A2, LHX4, RPS8, RAD51, TBX4, RAD51C, RAB9A, RBL2, WT1,
BMPR2, DICER1, PALS1, MTRNR2L1, CARTPT, KRT18, FGL1, RIC1, SLC1A3, CCNT1, PDLIM2, SNRNP70, TUBB3, GTF2H5, EMB, TNFSF13, MLN, MAP1LC3A, DKK1, BRCA3, MRPS22, PTGDS, ZNF146, PAX6, COL4A5,
NUP210, CASP3, ERBB2, HLA-C, ADIPOQ, RAB6A, S100A1, SF3B1, AFF2, STRAP, APPL2, MGAM, FCN3, CRP, STK3, SIDT1, CD47, CCNB1, ABCC8, IDO1, FAS, MMP3, HDLCQ2, RAP1GDS1, KLK1,
NOD2, ERG, GJA4, MIR381, DGKG, NOS2, PIM3, MTOR, LDLR, IL33, GALT, MUC5AC, DMD, MAPK9, MT-ND1, NOTCH1, IGF2BP1, TUBGCP3, HSPA5, PLN, TLR3, HIF1A, BAX, CFB, PGR,
EWSR1, LTF, SRRM4, MYB, ADAM12, IL21, UGT1A1, ARHGAP32, EIF2AK2, LEP, PTPRC, TSC2, NPR1, MAP3K5, PIR, CES2, CACNA1H, AGO2, KCNQ1OT1, SHOX, SENP1, MIF, F13A1, CD1B, ELOA,
PPY, NEWENTRY, CALB2, UHRF2, SQSTM1, PLTP, SPINK1, CCL25, INHBA, TREX1, GNAS, APLP1, PGAM5, KCNA4, CCND1, ACKR2, FN1, INA, PDCD10, EGF, UCP2, SYP, SLC10A1, CLCN7, SDC1,
LCT, NDFIP1, IDS, RAP2B, GFAP, PTX3, RAB21, RAB4A, RAN, MMP12, TIMM10, INHA, FKBP3, ACTN3, MAP2K1, FGFR3, CXCL1, TIMP1, GTF2B, SOCS1, EDNRA, NCOA3, NDFIP2, GPR19, CTNND1,
CYLD, TRNT1, KCTD13, SGSM1, HTRA2, SNRPB2, NKX2-5, DDIT3, NQO1, INSR, CD40LG, TTR, CPS1, GPBAR1, GABRB3, CCL22, MIR21, NEDD1, CCR9, TIMM22, MMP9, NSD2, ATP7B, RPA1, CCL21,
ANKRD27, SMAD4, SLC17A5, CD151, FLT3, SERPINB5, CDCA8, KCND3, ABCC4, MRPS18B, MSH6, HDLC3, FOXP3, GBF1, MUC17, CCL5, DUSP12, AMH, MAP4K4, PPIA, DIABLO, NONO, RPN2, AQP2, ARMS2,
MTRNR2L5, COL8A2, PIK3CA, CLDN3, NCBP1, SIRT3, ERCC1, GSTT2B, SLC52A3, RNASEL, TOPBP1, ZEB2, TP53RK, PTK2B, GSK3B, IGFALS, CTRC, SLC16A2, NKRF, JAG1, GCG, UPF3B, PRTN3, RAP1GAP, ILK,
SLC12A2, TMX3, ACSL3, BIN1, TRPM6, SPINK5, PTCD3, HSD11B2, CCL2, ADRA2A, TAF4, PCSK9, MC4R, SLCO6A1, MEN1, ZNF335, RALGPS1, HLA-G, IRF1, UGDH, PTK2, SCN9A, CAV1, WWOX, CSK,
BDNF, PICALM, APOA4, FBXO4, HDAC1, ZMAT3, NR0B1, PAX5, ALAD, PTGS2, RBP4, CRYAA, JAK2, REG3G, NPHS2, CPB2, IL22, MECP2, WNT2B, FOLH1, NTRK2, TUBG1, APOBEC3F, FKBP5, GAL,
OBSCN, PNPLA2, TOP1, ACTB, SLC27A3, FBXW7, NPC1L1, MC1R, HTR1A, SLIT2, AR, ITGA3, GJC1, C4A, SUMO4, DRD3, PLA2G7, NR4A1, EXT2, HSPA1B, POMC, ATM, GPHN, RANGAP1, LMNA,
EZH2, STMN1, CADM1, RAC1, PIP, GDF5, SYNE1, KRT8, ECE1, ARL5B, PI4KA, LAMC1, UGT2A3, PTBP1, MIR335, NCAM1, YWHAZ, LGR5, CAPN1, GGCX, H19, APC, LPL, TTF1, NUCB2,
HDAC3, NTRK1, KLKB1, CAPN2, RAB35, MBNL1, GDPD1, PTEN, GLP1R, CFHR1, KAT2B, DAXX, DEFA6, PIN1, CYP2C19, ADRB3, PON1, LRRK2, LIN28A, TPSAB1, HDGF, MYCN, VEGFA, KCNN3, MED12,
IMPDH1, WNT3A, VPS35, RARB, CD5, RNU2-1, ANXA2, HP, HMCN1, TFF2, GATA1, ALDH1A1, PTGES3, BCOR, TRAP1, LGALS3BP, HCRT, S100B, MAGI2, LEPR, TFF1, ARL13B, TGFA, PROX1, NANOS1,
CBFB, ARF1, PALB2, CD80, SCN10A, SGTA, KLHL1, UGT1A, HTR2C, SEC62, TACR1, UGT2A2, PDCD11, ROS1, FCER2, IFNA1, POLK, TRPA1, CHRNA7, SUMO2, SPP1, SERPINA1, NOS3, AURKB, KISS1,
RAPGEF3, SMAD2, ITLN1, CCL20, FGF2, DMBT1, MAPT, PDE4D, FEV, NTS, MIR29B1, COL17A1, CHEK2, CASP8, SRF, BCAM, HGF, MTNR1B, SLC17A8, CTSD, CTSF, AMELX, ADD1, PLA2G6, TBX22,
KRAS, IER3, PLAU, RELN, MIR200B, BRCA2, TTK, AGT, RIT2, PPP2R2B, MMP13
